# regulation of microvillus assembly

Organism: Caenorhabditis elegans
Source: Gene Ontology annotations
Aspect: biological process
Evidence codes: IMP mutant phenotype

A process that modulates the formation of a microvillus.

Genes annotated directly (1):
- ttx-1 (Homeobox protein ttx-1): involved in, IMP (occurs in AFD) PMID:11580895; IMP (occurs in AFD) PMID:2428682

Identifier: GO:0032534
Parent terms: is a regulation of microvillus organization; is a regulation of plasma membrane bounded cell projection assembly
Regulates: regulates microvillus assembly
